Gene set: bleb
Species: Homo sapiens
Database: Harmonizome dataset GO Cellular Component Annotations 2015
Description: A cell extension characterized by rapid formation, rounded shape, and scarcity of organelles within the protrusions. (Gene Ontology, GO_0032059)
Link: http://amigo.geneontology.org/amigo/term/GO:0032059
Set type: cellular component

Genes (7):
- FHOD1 (formin homology 2 domain containing 1)
- TPM1 (tropomyosin 1)
- SDF4 (stromal cell derived factor 4)
- FMNL1 (formin like 1)
- ROCK1 (Rho associated coiled-coil containing protein kinase 1)
- PANX1 (pannexin 1)
- P2RX7 (purinergic receptor P2X 7)
